Organism: Homo sapiens
Source: Harmonizome dataset CCLE Cell Line Gene Expression Profiles
Set type: cell line
Association: gene-cell line associations by differential expression of gene across cell lines
Measurement: gene expression by microarray

High expression (691):
IGLV1-40, TAS1R1, ROR2, IL5RA, C1QB, ASB16-AS1, GPATCH11, ELL, MIP, IGHV2-5, TRIM69, PPP4R3A, PCDHGB5, UBQLN1, CARNMT1, CPSF2, ATG2B, GMPPB, CD180, HEATR5B, TMEM255A, TP53INP1, COPE, CCNE2, PIGF,
DGKE, POP5, SECISBP2L, INSIG1, SEL1L, ST6GAL1, TXNDC11, SLC61A1, PDIA4, UNC13C, CNDP2, STX5, ANKRD12, CPEB4, ORAI2, CLINT1, LAX1, PRDM5, SYCP3, RAP2B, TNFRSF17, PCDH11X, SCNN1B, CXCL13, SIGLEC9,
TENT5C, CLIC2, ADAM23, H2AC17, PPIB, MAP3K14, MED12L, ARFGEF2, ERCC4, IQCB1, POGLUT1, IGLL3P, CCDC88C, CCND2, HIPK2, HCLS1, RNF10, NMRK1, CLEC7A, C2, SELENOT, SRSF9, PBXIP1, ZBTB38, IFNAR1,
MAFB, IFNAR2, SNX29, NDNF, CCDC134, IGLV2-14, WHRN, CD28, USP26, IRF4, ATXN3, MINDY3, ENPP2, HIPK3, ZNF681, ZBP1, RASGRP1, IGLV4-3, SPCS2, FBH1, POU2AF1, RPN1, ITGB7, LMBRD2, ATP5IF1,
FAM227B, EMC4, ST8SIA4, HTATSF1P2, LRRC25, RAB36, KCNA3, ABCB9, SYNE3, C12orf43, GHITM, SLC24A1, CPNE5, PDZRN4, LGALS14, CECR3, FRZB, SULF2, SH3TC1, CCDC86, ILRUN, MPHOSPH9, BEX5, NGLY1, MYDGF,
TMED2, SNHG20, TCF19, LOC100129935, H2BC6, STAT2, EAF2, TMEM209, CCDC163, BLOC1S6, GUSBP11, IGLV3-19, SEC61A1, EMC7, C2orf76, DEPTOR, SLC25A51, SLC9A9, TRIAP1, SLC13A4, NEB, DBI, NEMP1, STAT1, PIM2,
PAPOLA, NEU1, SFMBT2, SPRYD4, BLTP3A, DDX24, ATF2, KCNN3, H3C2, CNOT4, AVEN, FCRL5, DICER1, OGFOD2, TOR3A, GON7, H2AC8, ZNF215, SLC25A20, JAK3, NLRP7, AFTPH, GOLM1, H2BC10, PTP4A3,
UBE2J1, ITCH, MAN1A1, ATP6V1A, ERLEC1, PDK1, PLXNC1, TAPBP, HYCC2, ALDH1L2, SPRYD3, SELPLG, PREB, BORCS8, ARHGAP27, BIRC3, PLA2G2D, SLC26A10P, FAAH2, IGKV4-1, VPS35L, IGF1, RBM45, TTN, P2RX7,
LNX1, SLC25A46, PRKD3, LYSMD3, PATL2, TXNDC15, RASA2, STT3A, H2BC7, ATG4A, DERL1, NXPE3, TINF2, FAM133A, RNGTT, MMGT1, LOC283038, SSR1, JSRP1, THEMIS2, APOBEC4, RALGPS2, GCDH, ARHGAP31, CCDC69,
CAMKK2, IGSF11, VRK1, C11orf71, OSTF1, LRWD1, CYP2R1, CCNK, MTCP1, ZCCHC8, ARID5A, SECISBP2, SOHLH1, IGLV5-45, SND1-IT1, RPN2, RAB28, NAIF1, UBR7, KIR2DL3, SLC38A9, ANKRD36BP2, BMP6, TAS2R39, FADS2,
TMEM37, LUZP4, FAM120AOS, RAB39B, LINC01816, ITGA8, GOLPH3, TAF4B, PGPEP1, IL12B, IGLV3-1, SYVN1, GOLGA5, TRAM1, GRK6, CHAC2, ZNF275, CCR10, GREB1, TRRAP, DDX18, CCDC117, APOBEC3B, MYLIP, IFI27L1,
TNFAIP3, NCK2, SACS-AS1, PCBP2, MKRN1, NFIL3, TAF11, SLAMF7, TMEM258, XRN1, MED13L, SPO11, ARPC5L, SEC24A, GATC, LINC00173, HSPA13, LOC646762, CNPY2, RNF148, FKBP2, VAV1, NFX1, SRPK2, CYTL1,
TCTA, LMTK2, CCL4, SPAG5-AS1, H2AC16, GUCA1A, B2M, LDLRAP1, SPRING1, IMPG1, GMPPA, VENTXP1, ADAM28, PGBD4, PM20D1, NADK, VPS37B, ZNF257, ZNF208, SLC35A5, PHACTR1, ADPRH, EOLA2, LY6G5C, MARCHF10,
MZB1, PFDN6, OR2J2, MICB, ACSS1, DMC1, GARIN1A, NKAPP1, SEC61B, KNTC1, IGLV6-57, ERC2, HSD17B8, SPATA31D1, ALDOB, CYTIP, DOK3, XRRA1, LMAN2, GPRC5D, TMCO4, RSPH4A, EEF2K, TPO, RAPGEF4,
NECAP2, DNAJB9, IL6ST, ADAM29, BRAF, NRAS, JCHAIN, BRPF3, DAOA-AS1, GZMK, WIPI1, CNTNAP2, RIC1, GPANK1, RNF19A, H2BC9, L3MBTL2, SLC30A4, RNF38, SFRP2, LOC100506388, CCDC158, ACP3, FLJ31104, H4C8,
NUDT2, FAM9B, SIGLEC7, CHMP4A, ALG1, POT1, SLFN13, ATG3, SPPL3, ABHD3, DNASE2, HM13, UFL1, RBM33, HARBI1, DENND2C, PTPN18, RAF1, ANKDD1A, QPCT, ANAPC5, ACSS2, CYP26A1, PRDM1, VPS33A,
ZC3H10, RAB8A, B3GNT4, LOC100507462, YY1, PAEP, E2F2, FCHSD2, BTN2A2, EIF2AK3, CDR2, CASP10, INIP, CCR1, H3C4, SSR4, SLC31A1, GABPB1, GTF2E1, RGS1, GPR83, PYM1, H2BC12, FLJ25758, LGMN,
FMC1, LPIN1, ZNF655, THTPA, LIME1, CT83, NOA1, TRAV22, DCAF11, CCNC, UBA5, MAGEC1, CAPN7, SH2B2, LHX8, MAN1A2, OTC, ADTRP, UNC93B1, B4GALT3, CLCC1, MYBL2, PLEKHM1, KLHL6, RAB24,
PKHD1L1, TMEM140, SKA1, TMEM8B, STARD5, SYNGR2, DXO, CDC42SE2, CLPX, SRPRB, SSX1, GSKIP, CCL1, SIGMAR1, GPR160, H1-2, HBD, FITM2, OR5V1, RASSF6, TBC1D22B, OFCC1, ERN1, SF3B2, FAABTP,
ZNF688, EXOC1, SMIM7, DTNBP1, BMP8B, ALG2, FGD4, DGLUCY, CR1L, ZNF189, USP28, GIGYF2, PALB2, CTBS, PPP1R16B, ZNF747, GAS2, CDYL, ERC2-IT1, RUSF1, NDUFB1, RCL1, TAF3, TRPM4, CLPTM1L,
NAGA, CYTH1, ATF6B, SEC14L1, DTNA, PAGE4, ANG, ZSWIM2, MEI1, TATDN3, TRAV17, SLC35E1, MROH1, CNR1, EMB, STBD1, LOC100506797, ZNF830, TUT7, ERMN, KHNYN, SNRNP27, AMPD1, RALY, IGHV4-31,
TMEM185A, FOXK2, PDIA6, PIF1, ZNF76, VAMP7, TMEM268, GCN1, TMEM184B, FDXACB1, FOXO3, SKIC2, DCC, NBR1, DDOST, KRABD5, SASS6, CD38, SVIP, NFE2L1, SPCS3, SAR1B, FBXO10, SLCO5A1, PPCDC,
HTR2C, UBXN4, LINC00474, IL16, ZNF506, OR2B6, CDC6, SPCS1, SLCO1B1, ATP13A1, LRRN1, PPP3R1, SENP2, MTMR12, APTX, NRDE2, PTPRT, DUSP21, FANCM, SERINC3, MYO5A, APH1B, CD320, GLRA3, ATOSA,
NUP210, HVCN1, STEEP1, CALR3, STK17B, FMO1, YIPF4, PLPP5, CPNE6, AGAP2, CENPA, RASSF5, SNRPC, H3C8, SLC39A8, LOC100129620, SLC1A4, KLHL11, TRIM4, DENND4C, TECPR1, DPM2, VCPIP1, SLC33A1, OS9,
STK4, GOSR2, H1-10, ATP6V1G2, HTRA2, GLE1, CANX, SLC25A5-AS1, ZBTB26, SERPINI2, LINC00494, SETD3, FOXRED1, LMAN1, PHYKPL, POU2F2, ATF6, RETREG3, CPTP, PPP6C, RHBDD1, DERL3, EIF1AD, HSPA1L, ATRAID,
ABT1, HCG11, TMEM59, GLYR1, ZNF277, H2BC21, SMG1, STAG1, PMVK, GHDC, PNOC, LRRTM4, BSPRY, CBX7, FSHR, FNDC3A, SLC25A45, HERPUD1, PTBP3, LIMD1, MAN2A1, LINC00339, CYP51A1, GPR171, ENTPD1,
MSL2, NDE1, CEP104, AP3D1, LOC100506325, MOB1A, MANEA, ANKRD13C-DT, LRRIQ3, CD8B, TVP23C, TRAT1, POLE3, TREML1, IGSF6, ASB17, ZNF267, TMUB2, CDKN2C, H4C5, PRKCSH, HLA-DOB, EIF4E3, INSL3, SERPINB9,
KCNJ1, ACBD3, C3orf70, MRPL53, SUB1, CFLAR, KCNA2, LOC400692, CDK14, SHISAL2A, RNASE6, BPIFA4P, CTC1, NMU, FAM3A, HIVEP1

Low expression (256):
DYNC2I1, ATXN10, C1orf87, XXYLT1, TCFL5, ULBP1, PPIA, ZFAS1, DYNLT2B, RPGRIP1L, ADRA1D, DNAAF8, ZNFX1, NUBP2, TIPRL, KRT10-AS1, DUS2, FAM234A, TNNT2, GAPDH, IFT81, SAMM50, PDIA3, PTPRN, ZNRF1,
UBAC2, MORF4L1, SCO2, RALA, RAC1, WDFY2, PACSIN3, CHD3, PTPN12, SOX4, TGIF1, ACER3, REM1, UBE2I, MAP4K4, LRP11, EIF1AX, DENND10P1, FLNB, PRDX6, ZCCHC2, TULP3, PAK1, NME7, ARHGAP17,
PPP1R16A, DNAAF5, SBF1, B4GALT5, CTBP2, LZTS2, IFT22, DNMBP, DNAJA2, FBXL18, ZNF627, KRT10, RILPL1, RABGEF1, DPEP1, AHDC1, SLC39A10, LOC100128176, CNKSR3, HOXA6, TBC1D24, ZNF32, CFAP20, WASF1, TTC17,
LPGAT1, NAE1, DCUN1D2, CAMK2G, IL17RE, ACCS, TTYH3, OSCP1, UBA3, CBX8, TUBA1C, FATE1, MLF2, DYNC2LI1, EIF2AK1, RAI1, PELI3, GRID2, OPRD1, QTGAL, SYNJ2BP, PKM, NR2F1, BMPR1A, SKI,
ZFR2, TMEM44, SUMF1, ARHGEF10, IFT88, TRIM3, SELENON, SLC15A1, NAA60, CRTC3, CAB39L, LUC7L, TDRD6, SH2D5, ADGRB2, VPS37D, FHIP2B, SLC27A1, ZNF579, SETMAR, STK39, ARL15, ZNF112, CCDC92, PLCB3,
NSMF, RASIP1, SLC25A29, LOC100507221, MRGBP, SEC24B, TRMU, PLD2, ATN1, PPP6R2, CNOT2, ELOB, UNC45A, SH3RF1, ANKRD50, POU4F3, TMEM217, ST20, MFHAS1, ZCCHC14, SCAF11, ENTREP3, ZFP1, FOXL1, DEK,
ARL2, ATP2A2, SNRPF, STXBP5, MRPS6, BCAR1, FAM177A1, SELENOO, RLIG1, DGCR5, PRAM1, FKTN, UBTD2, TBC1D16, PRDM4, CD99, B4GALT2, NCKAP5L, C20orf144, LINC00261, FOXJ1, FTH1, DENND1A, OLA1, TBX19,
PAQR7, STAG3L4, CD99P1, RNF24, PLCG1, USP6NL, SLC25A3, TREH, ETFB, SP5, IFT38, CFDP1, SHISA9, LMF2, TGM6, SPRED2, PTK2, TMPRSS6, IFITM2, GPATCH8, NSMAF, HACD1, COMMD7, RMDN2, PLXNB2,
SNAPC1, ELFN1, ABCD4, FAM225A, AOPEP, ZNF358, TUBB3, TLCD3A, TBC1D22A, HEXIM1, SPG7, D2HGDH, PPP1R17, SPMAP2, PLEKHG3, SAP18, C11orf58, ZP2, MEAK7, DISP1, RLIM, HSBP1, BCAR3, NDUFS4, FAT1,
CDK13, DNALI1, DDX47, TRIM15, ECHS1, PTPN9, BPIFA2, PRPF40B, CDC42EP4, CA3, ARHGEF26-AS1, MUC5B, MTG1, PEX5, BTBD17, GLB1L2, SMIM3, CUEDC1, SERPING1, SNHG8, TBCK, MTCL2, MEGF8, WDPCP, C1QTNF1,
LSM5, SDCCAG8, MAPK8IP3, ABCA2, RAPSN, BNIP3

Set: EJM
cell line derived from haematopoietic_and_lymphoid_tissue (Cancer Cell Line Encyclopedia)
